# PMC9019027-42003 2022 3332 MOESM3 ESM.xls-Table S1 HUVEC MED23-KD DEGs-gene Id AR

Organism: Homo sapiens
Source: Enrichr library Rummagene transcription factors
Set type: gene sets mined from supplementary tables of open-access papers
Resource: https://rummagene.com/

Genes (1096):
ACER2, SLC27A5, CD2AP, FBXO6, RNF182, TMEM181, CCNJ, FSD1L, SULT1B1, LRCH1, HDX, ACOT4, NHERF2, RSF1, SERTAD4, KCNK1, RESF1, FZD1, NBEAL2, CEP19, PPM1M, TMCO4, DCBLD1, ELMOD1, COLGALT1,
ZNF462, SP4, ZDHHC20, DTNA, TBC1D19, CES4A, KLHL13, AFF4, TCF12, TMEM171, LAMC2, RNF111, SV2A, ARMH4, ZSWIM6, DOCK7, ITGA3, FAM131B, NOTCH3, GPATCH2, MAPK13, HOPX, GIMAP5, RPL22L1, LGALS9C,
H3C15, COL13A1, ACE, PARD6G, HLX, BCHE, ZNF217, ITGAV, HMGA1, H2BC5, UNC13D, CTHRC1, DDX11, MT1X, NDRG1, ZNF665, SIX1, TMEFF1, PDE1C, MMP1, MCRIP2, ABI3BP, ARMCX3, CAPN15, LMLN,
MED23, HTR1D, CRIP1, PIK3CG, ZBTB10, CDH13, ELMOD2, PLCD3, CDK6, SEZ6L2, DCBLD2, ZNF160, SLC29A2, MAP6D1, ELK1, RGS2, FBXL13, MT2A, CLDN1, ZNF708, LAMP3, MIER3, STK26, AURKA, SEMA3G,
ZNF780B, DACH1, IL33, PCK2, EVI5, ITGA10, SDC1, IGFBP6, AK9, ZNF354A, PTGIS, SATB1, PALS1, ABHD14B, ZNF486, RHOF, PIP4K2C, EFNA3, CD44, TMEM37, PRSS3, GBP3, H2AC25, MACROD1, ZNF722,
CCDC186, NCOA2, ZYG11A, FAM13B, TNFRSF21, TGM2, KIF26A, SFXN2, TUBB3, P2RY2, SLC7A8, AMPH, PSMB8, CEBPD, SLC2A14, CDCA3, UGGT2, TVP23C-CDRT4, KALRN, GNAI1, P2RX4, RNF19A, ZNF260, OSBPL8, ALG10,
CD200, BMF, ZNF641, RIN1, TAF13, NRGN, MND1, LLGL2, HSPA2, STX12, HPSE, PLAG1, PELI2, LGALS3, MPZL2, CEP120, PDGFC, S100A10, NRCAM, TMEM106C, ACTA2, PTPN4, ZHX1, TRIB2, TMC7,
ACSM3, RGS4, UACA, ADGRE5, UBE2D1, DDT, FBXL15, TMEM65, ARL5B, PYROXD2, UNG, SNCAIP, MMP10, DNAJB14, ZNF726, SEMA3F, PLEKHA6, HAUS4, PRIM1, DAW1, PCDH9, APOL4, RASD1, TANC2, ADGRL2,
COL12A1, SMARCA5, GPRC5A, SS18, IREB2, TNFRSF1B, AIF1L, PLCL1, TMEM200A, GLRB, DNAJC3, STXBP4, PIR, C2CD4B, CREG1, MCM2, MEX3B, TNFSF15, NACAD, GLIPR1, FAR2, DAAM1, CPNE8, ANO6, DYNC1LI2,
ZNF670, RANBP6, FAM24B, ZUP1, APOBEC3H, MOB1B, CPE, SLC39A6, SESN3, MCM5, SNX4, NACC2, RBP1, CBR3, CDO1, ULBP1, PRICKLE4, RACGAP1, ALG10B, NEFH, SELE, ARMCX2, POMK, DHH, UBN2,
DUSP16, DDI2, SLC8B1, PDLIM1, GLDC, GCNT2, CSGALNACT1, LIMS2, ADAMTS18, DDB2, TSPAN11, C1QTNF1, PLEKHA2, LMNA, EML2, FAT1, EHD3, FERMT3, LONRF3, AP1G2, NRROS, ZNF136, ABI3, SULT1C4, PMAIP1,
PCSK1, AP5M1, RSPO3, LAMA5, PTPRS, GJA4, B9D1, YTHDF3, EEFSEC, CGREF1, ADAMTS1, LIFR, PRRT2, ID2, ZNF780A, FAM24A, LNPK, CYP2S1, KDM7A, ZBTB41, C1R, MGAT5B, TBC1D2, TMEM88, PXDN,
RARG, KRT80, RECK, HIVEP2, PNPLA3, MLEC, CACHD1, L3MBTL3, ABCA8, SARM1, TNFRSF10C, PJA2, FRS2, PARD3B, B4GALNT4, NR1H3, PPP1R2P1, SERPINB1, MALL, AIFM2, APOBEC3F, PICALM, CDKN2B, WDR47, SH3BP1,
SAMD5, ITGB1, SLC38A5, PTGS2, CPNE7, CLDN3, LSM4, GYPC, EPB41L3, GJA5, GAL, TPCN1, ENO2, FILIP1L, UBASH3B, CPEB4, HOXB9, MCTP1, RGS7BP, RAB38, ACBD5, EOGT, EMCN, MLX, ABCA6,
MTMR11, MTHFD1, RND3, NPHP3, SEPTIN4, CTSS, SFRP1, GMPR, DDTL, H3C14, EPHX4, RPS6KA1, ZBTB6, NAMPT, EMP3, ZNF124, IGFBP1, ADAM19, CRACDL, DPYSL4, SLC33A2, CERS1, UCP2, CD9, ROBO3,
B3GNT8, NAGS, TNFRSF14, KRT15, RGS14, IFITM1, VSIR, ACOT11, CLDN11, SAPCD2, SERPINE2, MEOX2, PLCG2, CXXC5, SHPRH, ANKRD55, APOE, PPFIBP2, ZNF652, GGT5, PODXL2, MDFIC, E2F8, CASK, POPDC1,
DDIT4, DMC1, TFF3, ADRB2, CACNG7, DDX11L8, RNF122, SMARCA1, SOS2, PCBD1, VPS4B, LHPP, MYL4, ARID4B, TUBD1, TCAF1, PAPLN, GPR162, NBEA, KIF5B, PNPLA8, ISG20, TBXAS1, SAMD10, PDP1,
PLCB1, STAP2, SECISBP2L, TTLL7, SIX4, BACH1, ZNF347, COL4A6, ADAM10, LGR4, LPAR6, ZNF469, RUMY3, ITPR3, LAMA3, GPR137B, MAFB, MRAS, TWIST2, FAM110A, ABCA7, LGALS9B, SYNE3, SUN2, PPP1R2B,
FLT3LG, CD274, DGKH, GCA, VAMP1, AQP1, FZD6, ZNF490, WDFY4, AKAP12, ARHGAP21, HMCN1, TFPI2, RUMY4, CHD1, RALGAPA1, RARB, FNDC3B, PLLP, TNFRSF10D, RAB5A, PRSS3P2, TAGLN, EFNB2, CYB5R5,
PIKFYVE, GBP2, TMEM47, SLC47A1, SLC30A3, GLCE, PDE4D, MEDAG, CGNL1, HPDL, SLC38A9, GRIK5, CADM4, ABCA3, SLC43A3, STARD8, RP2, LGALS9, LAGE3, TMEM217B, NT5C, MEX3A, RB1, MGLL, ULBP2,
GSTM4, NAP1L5, UTP14C, EFNB3, SELENBP1, BIN1, MSH5, DCAF12L1, NEDD1, ATP7A, HVCN1, CD55, PELI1, ZNF322, H3C13, APOC1, KLHL28, CASD1, HYCC2, PIK3CA, ADGRE2, ZNF655, IPMK, PLXNA3, IFI44L,
PPP4R2, HINT3, ADAMTS4, ARHGAP42, POLI, AVPI1, CPOX, ZNF24, DPH3, MMP16, PTX3, PTP4A3, CEP170, SLC47A2, GOLIM4, CEP72, REST, CDH2, ZNF679, ADPRH, LHX6, RASSF9, FAM167B, KRT19, CCDC69,
NRIP1, ALDH1A2, FILIP1, HMOX1, TMCC1, ZNF90, SPRY1, ZNF219, PARP12, CNEP1R1, STAT5A, COL5A1, TMEM38A, SPAAR, SQOR, MAP3K1, SUSD5, ZBTB11, ZNF600, GNPTAB, CDK14, TPM1, GALNT1, MYO6, FRMD6,
SERGEF, TLE1, CCNA1, MEIS1, ZNF296, TNFSF18, SPOPL, ALDH1A1, SESTD1, RUMY1, SKIL, GOLT1B, GCHFR, H2AC4, PIERCE1, ZSWIM5, PCDHGB5, TXNIP, NRG3, ZNF711, TNS1, IL1R1, TSPAN13, FNIP1, CYTL1,
DCAF12L2, YOD1, TRIM24, JMJD1C, CLCN3, RPL21, GPR146, ZNF112, CHST2, MLLT11, MYO1B, TVP23C, ECSIT, CBX6, ZNF735, MKNK2, LIPE, FAM89A, TOX, EMILIN1, IL1RAP, E2F2, DSEL, MSANTD4, CHD7,
TGFB2, PLAC9, SSBP2, DPH3P1, LPAR1, PLA2G4A, RIBC2, DBNDD2, DZIP1L, RRM2, ADGRL4, FAM107A, NECTIN3, HSPA13, MMD, PSMB9, A1BG, ANKRD1, DYNLT5, TRIM7, MAP3K5, CCND2, SLC29A4, AKAP7, GASK1B,
LMCD1, TVP23B, KITLG, ADGRF5, ST8SIA4, RELN, ERO1B, ADAMTSL1, ZFP36L2, TLL1, OAS3, ZBTB33, ARHGAP12, CD34, CCDC112, CCDC85A, SLC46A1, VAMP8, RINL, TAP1, MARCKS, IGF1R, SLC25A24, PPP1R3F, TMEM64,
PYGL, FRY, HSD17B2, FLRT2, CEACAM21, MYRIP, ZNF880, GMFG, CD93, PRSS1, PIGA, RBM24, INTU, ABCC3, NR1D2, RGS20, TEAD4, IL17RC, CDKN2A, LCOR, TACSTD2, ARL4D, KLF2, VGLL3, KCNAB1,
NLRC3, CCNT2, BCL2, P4HA3, RSRC1, TCN2, UBE2L6, WASHC4, ABCB1, SEPTIN11, EPOP, MAP4K3, ORC1, TRO, ADAMTS7, ZNF267, COL4A1, IFITM3, KIT, APOL1, ZDHHC17, MYCL, NID2, EFHD2, DPM3,
TTC14, SCN5A, REP15, APOL2, CRTAC1, CREB5, CLIP1, HCFC1R1, AADAT, LIMS1, RAB26, CACNG6, TMX3, DEPP1, PLP2, ATP1B1, MXD1, NT5E, SLC4A7, RBMS3, NOS3, SLC35E4, DYNLT3, KRT18, SULT1C3,
PCDHGA4, TUBB2B, PARD6A, AK5, PAPOLG, ZFYVE16, ZNF595, PLAAT3, MAPK6, TNKS2, DDX12P, SLC2A3, LBH, TUSC3, KAT7, HSPB6, ATF3, ZNF732, FRYL, H2AC8, SENP7, SH3BGRL, CAMK1, POLR3F, G0S2,
CTH, CDC20, ERI1, CAMKK1, LETM2, STPG1, SCAMP1, FRMD4B, FAM124A, CDT1, TMOD2, POPDC3, OLFM2, RAC2, PLOD2, PCDHB15, DCHS1, IL27RA, GPR176, PKP2, NHERF1, ARHGDIG, RHPN1, SMPDL3A, ADGRG1,
CEP135, COQ8A, PPP1R3C, SERINC2, HS3ST1, PSME3, KCNMB4, PON2, SLC44A5, SLC37A4, SAMD8, GAB1, WSCD1, ITM2A, CAVIN4, OSBP2, MLLT3, TRERF1, ANKIB1, STEAP3, ZNF566, MTARC2, ITFG1, AGPAT2, LRP12,
NIBAN1, NALF1, CLMP, GPR173, PCSK5, ECI2, PPP2R3A, GRPEL2, EXOC5, EEIG2, ATP6V0E2, DNAAF19, MESP1, APOBEC3D, THOC6, ZNF718, TMEM217, PLEKHA1, NANOS1, IGFBP2, ZNF286B, ASAH1, PLPP7, KRT7, CEMIP2,
NHSL3, CDK5R1, COL1A2, ZBTB26, TSPAN12, DUSP8, MTF2, HIPK3, UBE2W, ANGPT2, PHF20L1, SULF2, BLOC1S6, EHBP1L1, IER5, CXADR, NFIX, DIPK2A, CCDC86, MYH10, ZNF467, TGFBR1, PDGFD, RND1, ARID2,
GPR137C, ITGB8, STING1, MBTD1, FDXR, MAML2, SERPIND1, TUBA4A, EFNB1, RCN2, VGLL4, KHK, TNFRSF10A, PLEK2, ARHGEF40, BST2, GABBR2, RGL1, EIF2AK3, TCF4, RASA1, ITPRIPL1, MAN2A1, PDE3A, IBA57,
NALCN, ESM1, SLC38A2, CENPM, SIGIRR, MRPS5, POLR3G, NRK, DGUOK, NSUN3, NRG1, ZSCAN18, ZNF605, EZR, RNF208, OAF, NFKBIZ, SAC3D1, SHISA2, SEMA4C, ZNF716, PLSCR4, HIF3A, ASPH, EPHB1,
APLP1, ZNF286A, GNB4, ALPK3, MOK, TUBA1A, RALGPS2, PAQR3, CITED4, KLHL6, RNF170, PSRC1, MGARP, FANK1, YAE1, EMILIN2, ZMYM2, E2F3, H1-0, APOBEC3G, UTP14A, ASS1, RUMY2, APOBEC3B, ARID5B,
PTPRE, KIDINS220, SMIM10L1, ARRB2, APOL3, CTSH, RDH10, MIGA1, TRIP13, ADAM9, CYP1A1, LYRM7, FAM50B, PPP1R2, ZNF506, TANK, TAOK1, KLF5, GLIS2, ABCG2, PHKA1, SYT1, GBP1, TMEM170B, PEG10,
ANGPTL4, DRAXIN, NTSR1, CBARP, RENBP, ST3GAL6, LYVE1, CAMKMT, ADD3, NEDD9, GJA1, PDGFB, PRSS2, ELAPOR2, KHDRBS3, PIEZO2, NLRC5, GIPC2, ELOVL4, FABP4, ULBP3, ARHGAP28, XRN1, YPEL5, CLU,
LITAF, CALD1, ARHGAP4, DGAT2, ZNF117, EFNA2, PLEKHG4, GSKIP, OTUD1, TSTD1, RNF41, CRACD, CAMK4, COL4A2, CLEC11A, BCAM, NIPAL2, PLEKHA4, COX7A1, ACSS1, ATP2B1, CHRNA1, RASSF8, EPHB6, KLHL3,
CALHM2, PTPRM, TMSB15A, COLEC12, RNF146, ZNF878, CHSY3, ANTXR1, HSPA12B, HSD17B8, NQO1, ACSL3, IL13RA1, TSC22D3, MTM1, BAZ1A, MSANTD3-TMEFF1, ZEB2, TBC1D9, ANXA1, MCM3, GALNT7, PALLD, SLC40A1, ZEB1,
LAMB3, FAM3C, RAI14, TRIM6, ZC2HC1A, CBR1, OSTM1, LIMCH1, PLEKHG1, MYCLP1, SLCO4A1, AKAP9, ANTXR2, ZNF493, PLEKHF1, SLCO2A1, DPP4, UHMK1, FBN2, FAT4, RASGRF2, CYP26B1, RASGRP3, CCM2L, ANKRD33B,
DPY19L3, CRYBG3, TNFRSF10B, SULF1, PARG, ZNF728, FST, PCDH17, SERPINE1, SPINT2, SOX18, CDC25B, ADTRP, LZTS3, SAMSN1, FBXW9, SLC22A23, SERINC1, MMP11, PLA2G4C, FNDC3A

Study: PMC9019027
